Disease: syndromic X-linked mental retardation Hough type
Species: Xenopus tropicalis
Database: Alliance of Genome Resources disease annotations
Description: A syndromic X-linked intellectual disability that is characterized by delayed development, intellectual disability, speech and language delay, and early-onset seizures and that has material basis in hemizygous or heterozygous mutation in the CNKSR2 gene on chromosome Xp22.
Identifier: DOID:0080242
Synonyms: CNKSR2-RELATED CONDITION; Houge-type X-linked syndromic mental retardation; intellectual developmental disorder, X-linked, syndromic, Houge type; INTELLECTUAL DISABILITY, X-LINKED, SYNDROMIC, HOUGE TYPE; MRXSHG
Parent terms: is a syndromic X-linked intellectual disability
Evidence codes: IEA electronic annotation

Associated genes (1):
- cnksr2 (connector enhancer of kinase suppressor of Ras 2): implicated via orthology, IEA based on CNKSR2 (Hsa)
